Organism: Danio rerio
Source: Alliance of Genome Resources disease annotations
Evidence codes: IEA electronic annotation

Associated genes (1):
- ppil1 (peptidylprolyl isomerase (cyclophilin)-like 1): implicated via orthology, IEA based on PPIL1 (Hsa), Ppil1 (Mmu)

Disease: pontocerebellar hypoplasia type 14
A pontocerebellar hypoplasia characterized by congenital onset of progressive microcephaly, poor or absent psychomotor development, and severely impaired intellectual development that has material basis in homozygous or compound heterozygous mutation in the PPIL1 gene on chromosome 6p21.2.
Identifier: DOID:0112325
Synonyms: PCH14
Parent terms: is a autosomal recessive disease; is a pontocerebellar hypoplasia
